Organism: Homo sapiens
Source: Enrichr library BioPlex 2017
Set type: proteins that physically interact with the named protein or belong to its complex
Resource: http://bioplex.hms.harvard.edu/

Genes (29):
- ATAD3C (ATPase family AAA domain containing 3C)
- KIF2B (kinesin family member 2B)
- CCDC22 (CCC complex scaffolding subunit CCDC22)
- STK11IP (serine/threonine kinase 11 interacting protein)
- VPS29 (VPS29 retromer complex component)
- COMMD9 (COMM domain containing 9)
- BCR (BCR activator of RhoGEF and GTPase)
- NFYC (nuclear transcription factor Y subunit gamma)
- TTF2 (transcription termination factor 2)
- COMMD2 (COMM domain containing 2)
- COMMD5 (COMM domain containing 5)
- VPS35L (VPS35 endosomal protein sorting factor like)
- TBC1D4 (TBC1 domain family member 4)
- COMMD8 (COMM domain containing 8)
- VPS26C (VPS26 endosomal protein sorting factor C)
- CCDC93 (CCC complex scaffolding subunit CCDC93)
- VPS33B (VPS33B late endosome and lysosome associated)
- TFDP1 (transcription factor Dp-1)
- COMMD4 (COMM domain containing 4)
- RAD21 (RAD21 cohesin complex component)
- DENND10 (DENN domain containing 10)
- COMMD7 (COMM domain containing 7)
- TRIM16L (tripartite motif containing 16 like (pseudogene))
- FAM167A (family with sequence similarity 167 member A)
- COMMD6 (COMM domain containing 6)
- E2F6 (E2F transcription factor 6)
- COMMD3 (COMM domain containing 3)
- COMMD10 (COMM domain containing 10)
- G6PD (glucose-6-phosphate dehydrogenase)

Gene set: COMMD1
